Organism: Caenorhabditis elegans
Source: Alliance of Genome Resources curated wild-type expression

Genes expressed here (1):
- tlp-1 (Zinc finger protein tlp-1): (Nematoda Life Stage, in situ reporter) PMID:11880358

Structure: TL.app
cell, which is the posterior descendent of TL.ap.
Identifier: WBbt:0007011
Parent terms: is a post-embryonic cell
